Organism: Mus musculus
Source: Alliance of Genome Resources curated wild-type expression
Aspect: anatomical structure

Genes expressed here (112):
- Ankfy1 (ankyrin repeat and FYVE domain containing 1): (TS19, RNA in situ) PMID:28123425
- Arl13b (ADP-ribosylation factor-like 13B): (TS19, immunohistochemistry) PMID:19877275
- Atoh1 (atonal bHLH transcription factor 1): (TS19, immunohistochemistry) PMID:9449674
- B3gnt5 (UDP-GlcNAc:betaGal beta-1,3-N-acetylglucosaminyltransferase 5): (TS18, RNA in situ) PMID:11384981
- Ccnb1 (cyclin B1): (TS19, RNA in situ) PMID:7624053
- Ccnb2 (cyclin B2): (TS19, RNA in situ) PMID:7624053
- Ccnd1 (cyclin D1): (TS19, RNA in situ) PMID:7624053
- Cdh2 (cadherin 2): (TS19, immunohistochemistry) PMID:18239929
- Cdk1 (cyclin dependent kinase 1): (TS19, RNA in situ) PMID:7624053
- Ctsd (cathepsin D): (TS18, RNA in situ) PMID:21648018
- Daam2 (dishevelled associated activator of morphogenesis 2): (TS19, RNA in situ) PMID:15464228
- Dach1 (dachshund family transcription factor 1): (TS19, RNA in situ) PMID:9651501
- Dbx1 (developing brain homeobox 1): (TS19, RNA in situ) PMID:19050759
- Dbx2 (developing brain homeobox 2): (TS19, immunohistochemistry) PMID:12062039; (TS18, immunohistochemistry) PMID:12062039
- Dixdc1 (DIX domain containing 1): (TS19, RNA in situ) PMID:16378754
- Dll3 (delta like canonical Notch ligand 3): (TS19, RNA in situ) PMID:9272948
- E2f1 (E2F transcription factor 1): (TS19, RNA in situ) PMID:7624053
- Efna5 (ephrin A5): (TS19, RNA in situ) PMID:8903354
- Epha4 (Eph receptor A4): (TS19, RNA in situ) PMID:10887087; (TS18, immunohistochemistry) PMID:14516691
- Fabp7 (fatty acid binding protein 7, brain): (TS19, RNA in situ) PMID:7956838; (TS19, immunohistochemistry) PMID:7956838
- Fzd3 (frizzled class receptor 3): (TS19, RNA in situ) PMID:18364260
- Fzd7 (frizzled class receptor 7): (TS19, RNA in situ) PMID:18364260
- Fzd9 (frizzled class receptor 9): (TS19, RNA in situ) PMID:10198163; (TS19, RNA in situ) PMID:18364260
- Gbx2 (gastrulation brain homeobox 2): (TS19, RNA in situ) PMID:8601031
- Gtf2ird1 (general transcription factor II I repeat domain-containing 1): (TS19, immunohistochemistry) PMID:12971990
- Hdac1 (histone deacetylase 1): (TS19, RNA in situ) PMID:20979029
- Hes5 (hes family bHLH transcription factor 5): (TS19, RNA in situ) PMID:19050759
- Hopx (HOP homeobox): (TS19, RNA in situ) PMID:15967424
- Hoxb9 (homeobox B9): (TS19, RNA in situ) PMID:2567250
- Hs6st2 (heparan sulfate 6-O-sulfotransferase 2): (TS19, RNA in situ) PMID:15499561
- Id1 (inhibitor of DNA binding 1, HLH protein): (TS19, RNA in situ) PMID:8989524
- Id2 (inhibitor of DNA binding 2): (TS19, RNA in situ) PMID:8989524
- Id3 (inhibitor of DNA binding 3): (TS19, RNA in situ) PMID:8989524
- Id4 (inhibitor of DNA binding 4): (TS19, RNA in situ) PMID:8989524
- Igsf8 (immunoglobulin superfamily, member 8): (TS19, RNA in situ) PMID:12595239
- Irx1 (Iroquois homeobox 1): (TS19, RNA in situ) PMID:11520674
- Irx2 (Iroquois homeobox 2): (TS19, RNA in situ) PMID:10704856; (TS19, RNA in situ) PMID:11520674
- Irx3 (Iroquois related homeobox 3): (TS19, RNA in situ) PMID:20646169; (TS19, RNA in situ) PMID:11520674
- Irx5 (Iroquois homeobox 5): (TS19, RNA in situ) PMID:11520674
- Isl1 (ISL1 transcription factor, LIM/homeodomain): (TS18, immunohistochemistry) PMID:9272948
- Isl2 (insulin related protein 2 (islet 2)): (TS18, immunohistochemistry) PMID:9272948
- Kif21a (kinesin family member 21A): (TS19, immunohistochemistry) PMID:22465342
- Lhx3 (LIM homeobox protein 3): (TS19, RNA in situ) PMID:7626792
- Maml1 (mastermind like transcriptional coactivator 1): (TS19, RNA in situ) PMID:12370315
- Map2 (microtubule-associated protein 2): (TS19, immunohistochemistry) PMID:7878471
- Msx2 (msh homeobox 2): (TS19, RNA in situ)
- Mybl1 (Myb proto-oncogene like 1): (TS19, RNA in situ) PMID:7813437
- Mycn (Mycn proto-oncogene, bHLH transcription factor): (TS18, immunohistochemistry)
- Myt1 (myelin transcription factor 1): (TS19, RNA in situ) PMID:12351189
- Nedd1 (neural precursor cell expressed, developmentally down-regulated gene 1): (TS19, immunohistochemistry) PMID:18239929
- Neo1 (neogenin): (TS19, RNA in situ) PMID:9441666
- Nf1 (neurofibromin 1): (TS18, immunohistochemistry) PMID:8314000
- Nfia (nuclear factor I/A): (TS19, immunohistochemistry) PMID:22500632
- Ngfr (nerve growth factor receptor (TNFR superfamily, member 16)): (TS19, immunohistochemistry) PMID:9895316
- Nkx2-2 (NK2 homeobox 2): (TS19, immunohistochemistry) PMID:15893981; (TS19, immunohistochemistry) PMID:20646169
- Nkx6-1 (NK6 homeobox 1): (TS19, RNA in situ) PMID:20646169; (TS19, immunohistochemistry) PMID:15893981
- Notch1 (notch 1): (TS19, RNA in situ) PMID:7918097; (TS19, RNA in situ) PMID:12370315; 1 more
- Notch3 (notch 3): (TS19, RNA in situ) PMID:7918097
- Nr2f1 (nuclear receptor subfamily 2, group F, member 1): (TS18, RNA in situ) PMID:8804707
- Ntn1 (netrin 1): (TS18, RNA in situ) PMID:10409510; (TS19, RNA in situ) PMID:16510500; 3 more
- Ntrk2 (neurotrophic tyrosine kinase, receptor, type 2): (TS19, RNA in situ) PMID:8223273
- Olig2 (oligodendrocyte transcription factor 2): (TS19, RNA in situ) PMID:20646169; (TS19, immunohistochemistry) PMID:20646169; 2 more
- Olig3 (oligodendrocyte transcription factor 3): (TS19, RNA in situ) PMID:16145668; (TS19, knock-in reporter) PMID:16145668
- Pax2 (paired box 2): (TS19, RNA in situ) PMID:1283313
- Pax3 (paired box 3): (TS19, RNA in situ); (TS19, RNA in situ) PMID:14736747; 1 more
- Pax5 (paired box 5): (TS19, RNA in situ) PMID:1283313
- Pax6 (paired box 6): (TS19, RNA in situ) PMID:9651501; (TS19, RNA in situ) PMID:1687460; 3 more
- Pax7 (paired box 7): (TS19, immunohistochemistry) PMID:20646169
- Pax8 (paired box 8): (TS19, RNA in situ) PMID:1283313
- Pclaf (PCNA clamp associated factor): (TS19, RNA in situ) PMID:16815099
- Pld1 (phospholipase D1): (TS19, RNA in situ) PMID:9307024
- Pld2 (phospholipase D2): (TS19, RNA in situ) PMID:9307024
- Plpp3 (phospholipid phosphatase 3): (TS18, immunohistochemistry) PMID:19123136
- Plxnb1 (plexin B1): (TS18, RNA in situ) PMID:14534257
- Prdm12 (PR domain containing 12): (TS19, RNA in situ) PMID:19050759
- Prdm13 (PR domain containing 13): (TS19, RNA in situ) PMID:19050759; (TS19, RNA in situ) PMID:23639443
- Prdm8 (PR domain containing 8): (TS19, immunohistochemistry) PMID:19616129; (TS19, RNA in situ) PMID:19050759
- Prex1 (phosphatidylinositol-3,4,5-trisphosphate-dependent Rac exchange factor 1): (TS18, RNA in situ) PMID:15858067
- Ptch1 (patched 1): (TS19, RNA in situ) PMID:10395791; (TS19, RNA in situ) PMID:19258013
- Ran (RAN, member RAS oncogene family): (TS19, RNA in situ) PMID:11900983
- Rb1 (RB transcriptional corepressor 1): (TS19, RNA in situ) PMID:7624053
- Rcor2 (REST corepressor 2): (TS19, RNA in situ) PMID:10734093
- Rest (RE1-silencing transcription factor): (TS19, RNA in situ) PMID:10734093
- Robo1 (roundabout guidance receptor 1): (TS18, RNA in situ) PMID:9608531
- Sema3a (sema domain, immunoglobulin domain (Ig), short basic domain, secreted, (semaphorin) 3A): (TS19, RNA in situ) PMID:8812066
- Sema3b (sema domain, immunoglobulin domain (Ig), short basic domain, secreted, (semaphorin) 3B): (TS19, RNA in situ) PMID:8812066
- Sema4b (sema domain, immunoglobulin domain (Ig), transmembrane domain (TM) and short cytoplasmic domain, (semaphorin) 4B): (TS19, RNA in situ) PMID:8812066
- Sema5b (sema domain, seven thrombospondin repeats (type 1 and type 1-like), transmembrane domain (TM) and short cytoplasmic domain, (semaphorin) 5B): (TS19, RNA in situ) PMID:8812066
- Sema6a (sema domain, transmembrane domain (TM), and cytoplasmic domain, (semaphorin) 6A): (TS19, RNA in situ) PMID:17971221
- Sin3a (SIN3 transcription regulator family member A): (TS19, RNA in situ) PMID:10734093
- Slc1a3 (solute carrier family 1 (glial high affinity glutamate transporter), member 3): (TS19, RNA in situ) PMID:9364068; (TS19, immunohistochemistry) PMID:9364068
- Slc6a9 (solute carrier family 6 (neurotransmitter transporter, glycine), member 9): (TS19, RNA in situ) PMID:7891186
- Slitrk2 (SLIT and NTRK-like family, member 2): (TS19, RNA in situ) PMID:14550773
- Smad5 (SMAD family member 5): (TS19, RNA in situ) PMID:22609550
- Sox10 (SRY (sex determining region Y)-box 10): (TS19, immunohistochemistry) PMID:15893981; (TS19, immunohistochemistry) PMID:26525805
- Sox11 (SRY (sex determining region Y)-box 11): (TS19, immunohistochemistry) PMID:20646169
- Sox13 (SRY (sex determining region Y)-box 13): (TS19, immunohistochemistry) PMID:26525805
- Sox2 (SRY (sex determining region Y)-box 2): (TS19, immunohistochemistry) PMID:26525805; (TS19, immunohistochemistry) PMID:24839873; 1 more
- Sox4 (SRY (sex determining region Y)-box 4): (TS19, immunohistochemistry) PMID:20646169
- Sox8 (SRY (sex determining region Y)-box 8): (TS19, immunohistochemistry) PMID:15893981; (TS18, immunohistochemistry) PMID:15893981
- Sox9 (SRY (sex determining region Y)-box 9): (TS19, immunohistochemistry) PMID:12842915; (TS19, immunohistochemistry) PMID:22500632; 2 more
- Spire1 (spire type actin nucleation factor 1): (TS19, RNA in situ) PMID:20723621
- Sufu (SUFU negative regulator of hedgehog signaling): (TS18, RNA in situ) PMID:10920228
- Tacc1 (transforming, acidic coiled-coil containing protein 1): (TS18, immunohistochemistry) PMID:16496324
- Tead2 (TEA domain family member 2): (TS19, RNA in situ) PMID:14736747
- Ttc3 (tetratricopeptide repeat domain 3): (TS19, RNA in situ) PMID:10473140; (TS18, RNA in situ) PMID:10473140
- Tubb3 (tubulin, beta 3 class III): (TS19, immunohistochemistry) PMID:19616129
- Tubg1 (tubulin, gamma 1): (TS19, immunohistochemistry) PMID:18239929
- Tubg2 (tubulin, gamma 2): (TS19, immunohistochemistry) PMID:18239929
- Wt1 (WT1 transcription factor): (TS18, RNA in situ) PMID:8382938
- Yap1 (yes-associated protein 1): (TS19, RNA in situ) PMID:14736747
- Zeb1 (zinc finger E-box binding homeobox 1): (TS19, immunohistochemistry) PMID:14643678; (TS19, RNA in situ) PMID:9389660

Structure: neural tube ventricular layer
Identifier: EMAPA:17152
Parent terms: is a ventricular layer; part of neural tube lateral wall
